Organism: Homo sapiens
Source: DisGeNET, all sources
Class: Finding

Score 0.1 to 0.3 (165):
APC, SHROOM2, ATF1, BMP4, BMP5, BRCA2, KLF5, MYRF, TMEM258, CCND2, CDH1, CDH3, CHD1, COL4A2, CYP17A1, DOCK3, LPAR1, EDN1, EPHA5, ETV6, FEN1, FGFR2, FKBP5, GATA3, GBA1LP,
GNAS, HLA-B, HLA-F, KCNH1, KRT8, LAMA5, LAMC1, LRP1, LSAMP, SMAD3, SMAD6, SMAD7, SMAD9, MMP2, MTX1, DRG1, NOS1, NOTCH4, GPR143, POU5F1B, RAD51B, RNF4, ATXN2, SLCO2A1, SLC22A3,
TBX3, HNF1B, TCF7L2, TRPC6, MZF1, TFEB, CUBN, SYMPK, FAM193A, RNGTT, HERC2, FADS2, GARRE1, SH2B3, ACTR1B, FRY, CLEC3A, POLD3, SCAF8, RALY, PCNX1, PLCH1, MYO16, MACF1, CHRDL2,
PNKD, LRIG1, ZBTB20, GREM1, OR1J2, BABAM1, LIMA1, TDP2, WWOX, RTEL1, ERAP1, L1TD1, TET2, TTC22, GPATCH1, PLEKHG6, ACOXL, CFAP44, MYNN, GNG12, EIF4ENIF1, ZMIZ1, PREX1, DIP2B, ELOVL5,
TMBIM1, NXN, HHIP, TNS3, CRTC3, BAALC, BICC1, KCNIP4, SBF2, CABLES2, TMTC1, USHBP1, DRC8, UTP23, ACTRT3, SPSB2, TUBA1C, TOX2, SLC22A16, RHPN2, TANC1, TENM3-AS1, BOC, BTBD9, SLC25A26,
POU2AF3, PIGU, PPP1R21, RIPOR3, VTI1A, CBLN2, NEK10, ZNF827, DENND5B, RETREG3, HSPA12A, ZMIZ1-AS1, MAMSTR, FAM182A, DCBLD1, POU2AF2, FMN1, ECT2L, SLC6A18, COLCA1, LINC00511, LINC01121, CASC8, CDKN2B-AS1, MZF1-AS1,
TMEM238L, BAALC-AS1, RTEL1-TNFRSF6B, PCAT1, LINC00446, OBI1-AS1, PITX1-AS1, TMEM220-AS1, CCAT2, CRTC3-AS1, LINC01475, LINC01500, CCND2-AS1, LRP1-AS, LINC01173

Disease: COLORECTAL CANCER, SUSCEPTIBILITY TO, 3
UMLS: C2677123
